multimerin complex
Homo sapiens, Gene Ontology annotations

Glycoprotein complex of the C1q/TNF superfamily involved in cell adhesion. A homotrimer that will combine to form supramolecular Multimerin structures.

Identifier: GO:1990972
Parent terms: is a protein complex involved in cell-matrix adhesion; is a extracellular protein-containing complex; part of elastic fiber
Aspect: cellular component
Evidence codes: IPI physical interaction; TAS traceable author statement

Genes annotated directly (2):
- MMRN1 (multimerin 1): part of, TAS PMID:22566882; IPI PMID:9454761
- MMRN2 (multimerin 2): part of, TAS PMID:22566882
